# L-glutamate biosynthetic process

Organism: Pseudomonas aeruginosa PAO1
Source: Gene Ontology annotations
Aspect: biological process
Evidence codes: IBA biological aspect of ancestor; IEA electronic annotation

The chemical reactions and pathways resulting in the formation of L-glutamate, the L enantiomer anion of 2-aminopentanedioic acid.

Genes annotated directly (3):
- gdhA (glutamate dehydrogenase): involved in, IBA
- gltB (glutamate synthase subunit alpha): involved in, IEA; IBA
- PA3602 (hypothetical protein): involved in, IEA; IBA

Identifier: GO:0097054
Synonyms: L-glutamate anabolism; L-glutamate biosynthesis; L-glutamate formation; L-glutamate synthesis
Parent terms: is a glutamate metabolic process; is a glutamate family amino acid biosynthetic process; is a dicarboxylic acid biosynthetic process
